Transcription factor: ERF (ETS2 repressor factor) (part 2 of 3)
Species: Homo sapiens
Database: UniBind robust binding sites
Method: ChIP-seq peaks with a well-placed motif match, within 1000 bases of a transcription start site; from most of the collection's experiments

Genes with a site, most supported first, continued:
SNX30-DT, POLE3, C9orf43, ENSG00000227482, TMEM268, FBXW2, B3GALT9, RBM18, MRRF, ZBTB6, ZBTB26, PSMB7, ARPC5L, ENSG00000289285, GOLGA1, PPP6C, ZBTB43, BBLN, TRUB2, COQ4, URM1, DYNC2I2, ZER1, ASB6, TOR1A,
C9orf78, USP20, ENSG00000288956, GPR107, ENSG00000289226, FUBP3, NUP214, UCK1, SETX, TTF1, TSC1, GFI1B, MIR548AW, RALGDS, SURF6, SURF4, STKLD1, REXO4, RNU6ATAC, OLFM1, PPP1R26, NACC2, TMEM250, DNLZ, PMPCA,
ENTR1, SEC16A, C9orf163, FBXW5, C8G, TPRN, TMEM203, NDOR1, TUBB4B, NELFB, EXD3, NOXA1, DPH7, ARRDC1, ENSG00000283411, EHMT1, ARRDC1-AS1, SLC25A6, ARHGAP6, PPEF1, MBTPS2, TAB3, ZNF41, ENSG00000196741, TAF1,
PGK1, SLC25A14, VMA21, AF274853.1, ENSG00000063587, KLHL17, UBE2J2, CCNL2, MRPL20-AS1, ATAD3B, FNDC10, ENSG00000286989, MIB2, AL691432.2, ENSG00000290854, GNB1-DT, PRKCZ, PRKCZ-DT, LOC124903824, PEX10, TNFRSF14, ENSG00000238164, ARHGEF16, TPRG1L, AL513320.1,
GFOD3P, SMIM1, LRRC47, CEP104, DFFB, C1orf174, LINC01134, RNF207, ENSG00000226944, ACOT7, AL031848.2, ESPN, PLEKHG5, CAMTA1, ENSG00000237436, RERE, ENSG00000232912, GPR157, SPSB1, TMEM201, EXOSC10, ENSG00000230337, MTOR, RNU5E-1, AL021155.5,
PLEKHM2, ZBTB17, NECAP2, CROCCP3, AL137802.2, ENSG00000186301, CROCCP2, BX284668.6, ENSG00000290122, LINC01654, UBR4, EMC1-AS1, ENSG00000158747, MICOS10, MICOS10-DT, ENSG00000270136, CAMK2N1, ENSG00000289402, DDOST, EIF4G3, AL031005.2, RAP1GAP, USP48, KDM1A, TEX46,
HNRNPR, E2F2, ELOA, GALE, HMGCL, FUCA1, PNRC2, RCAN3, SRRM1, AL445648.1, AL031432.1, SYF2, AL031432.4, ENSG00000284657, TMEM50A, ENSG00000259984, RHCE, MACO1, MTFR1L, AL020996.1, PAQR7, ZNF593, C1orf232, SH3BGRL3, ENSG00000289452,
GPN2, GPATCH3, NUDC, KDF1, MAP3K6, RPA2, ATP5IF1, ENSG00000290123, PHACTR4, TRNAU1AP, PTPRU, MATN1-AS1, PEF1, ENSG00000235790, AC114488.3, KHDRBS1, TXLNA, MTMR9LP, ENSG00000290045, AL109945.1, S100PBP, YARS1, AL122010.1, TMEM35B, ENSG00000284773,
SFPQ, PSMB2, C1orf216, AL139286.2, ADPRS, THRAP3, LSM10, SNIP1, MTF1, UTP11, NDUFS5, BMP8B, LOC101929536, CAP1, RIMKLA, PPIH, YBX1, ENSG00000285728, EBNA1BP2, CFAP57, MIR6733, TMEM125, AL139289.3, HYI, HYI-AS1,
ARTN, DPH2, CCDC24, LINC01144, TMEM69, KLHL27, LRRC41, UQCRH, NSUN4, LINC00853, ENSG00000225506, CDKN2C, FAF1, KTI12, AL445685.1, ENSG00000285839, TXNDC12, ZFYVE9, ORC1, PRPF38A, CPT2, MAGOH, MAGOH-DT, TCEANC2, TMEM59,
MIR4781, MRPL37, CYB5R5, TTC4, PARS2, USP24, MIR4422HG, OMA1, AL035411.3, TACSTD2, LINC02777, TM2D1, PATJ, ENSG00000271200, ATG4C, PGM1, RAVER2, JAK1, LINC01359, SERBP1, GNG12-AS1, ANKRD13C, ANKRD13C-DT, RABGGTB, SNORD45C,
MIGA1, RNA5SP21, SAMD13, DNASE2B, RPF1, SPATA1, GNG5, C1orf52, BCL10, ENSG00000223653, AC092807.3, SH3GLB1, CLCA4-AS1, KYAT3, RBMXL1, ZNF644, RPAP2, GLMN, TMED5, CCDC18, ENSG00000224093, DNTTIP2, RPL21P26, SLC44A3, SLC44A3-AS1,
CNN3, RWDD3, RWDD3-DT, ENSG00000230434, FRRS1, AL589990.1, EXTL2, SLC30A7, AC104506.1, PRMT6, VAV3, VAV3-AS1, SLC25A24, AL359258.2, ENSG00000280186, STXBP3, CLCC1, TAF13, ELAPOR1, CFAP276, SARS1, LAMTOR5, LAMTOR5-AS1, LRIF1, AL360270.3,
CEPT1, DRAM2, KCND3, MIR4256, ST7L, CAPZA1, MOV10, MAGI3, PHTF1, RSBN1, AL137856.1, HIPK1, HIPK1-AS1, BCAS2, NRAS, LOC100287840, VANGL1, ATP1A1-AS1, PTGFRN, TRIM45, WDR3, GDAP2, SEC22B, RNVU1-15, RNVU1-14,
AC245014.3, RNVU1-31, LIX1L-AS1, RBM8A, ENSG00000280778, OTUD7B, ANP32E, C1orf54, MRPS21, RPRD2, TARS2, ENSG00000203804, ENSG00000289457, SETDB1, C1orf56, ZNF687, ZNF687-AS1, SNX27, THEM4, CHTOP, ENSG00000271853, AL162258.2, ILF2, SLC27A3, SLC39A1,
AL358472.4, CHRNB2, LOC107985206, ADAR, MTX1, GBA1, SCAMP3, FDPS, RUSC1, RUSC1-AS1, ASH1L, MSTO1, SSR2, LOC105371729, LMNA, SLC25A44, TMEM79, SMG5, METTL25B, ISG20L2, MRPL24, PRCC, ETV3, SNHG28, LOC124904434,
PIGM, COPA, NCSTN, USF1, ENSG00000289121, PFDN2, NIT1, UFC1, SDHC, UHMK1, POU2F1, ENSG00000272205, CD247, AL359962.3, BLZF1, NME7, FIRRM, METTL18, GORAB, GORAB-AS1, VAMP4, COP1, ENSG00000236021, FAM20B, AXDND1,
KIAA1614, STX6, GLUL, DHX9, ENSG00000287808, COLGALT2, RNF2, IVNS1ABP, ENSG00000273004, AL096803.4, CDC73, DENND1B, ZNF281, DDX59, DDX59-AS1, PKP1, PHLDA3, CSRP1, CSRP1-AS1, ELF3, ENSG00000234678, AL691482.3, RABIF, ADIPOR1, BTG2,
BTG2-DT, AL592146.2, ENSG00000226330, PPP1R15B, ENSG00000288934, DSTYK, RASSF5, CD46, PLXNA2, C1orf74, UTP25, RCOR3, SNX25P1, NSL1, TATDN3, GPATCH2, SPATA17, IARS2, C1orf115, MIA3, DISP1, SUSD4, WDR26, CNIH3, CNIH3-AS2,
LBR, EPHX1, PYCR2, ENSG00000255835, ACBD3, PARP1, COQ8A, JMJD4, SNAP47, IBA57, RAB4A, RAB4A-AS1, CCSAP, ABCB10, URB2, TAF5L, GALNT2, ENSG00000224407, EGLN1, TSNAX, TSNAX-DT, TSNAX-DISC1, ENSG00000287856, DISC1, RPS15P2,
AL355472.2, COA6, COA6-AS1, LINC01354, ENSG00000288760, TOMM20, SNORA14B, RBM34, ENSG00000289114, LGALS8, LGALS8-AS1, FH, EXO1, ENSG00000288723, PLD5, SDCCAG8, CEP170, LINC02774, DESI2, HNRNPU, BX323046.1, TFB2M, CNST, ZNF670-ZNF695, ZNF670,
ENSG00000227671, SH3BP5L, MIR3124, IDI1, PITRM1-AS1, LOC105376380, ASB13, RBM17, PFKFB3, PFKFB3-AS1, TAF3, SEC61A2, CAMK1D, PHYH, PRPF18, DCLRE1C, MEIG1, RPP38, RPP38-DT, MINDY3, PTER, ST8SIA6-AS1, NSUN6, ARL5B, COMMD3,
COMMD3-BMI1, OTUD1, AL512603.2, ENKUR, THNSL1, LRRC37A6P, WAC, ENSG00000254635, MTPAP, KIF5B, CUL2, CREM, AL392046.1, CCNY, ENSG00000271335, ZNF33A, ZNF37A, ENSG00000283930, ZNF37BP, RET, ENSG00000285712, ZNF487, ZNF485, CAP1P2, DEPP1,
MARCHF8, WASHC2C, ENSG00000290460, NCOA4, BMS1P1, ENSG00000254929, TIMM23B-AGAP6, TIMM23B, PARG, WASHC2A, WASHC2EP, CSTF2T, ENSG00000227121, TFAM, TMEM26, TMEM26-AS1, EGR2, JMJD1C, JMJD1C-AS1, AC022387.2, CTNNA3, HERC4, SLC25A16, DDX21, HK1,
FAM241B, SLC29A3, ENSG00000289592, P4HA1, ECD, FAM149B1, MRPS16, ENSG00000227540, ANXA7, BMS1P4-AGAP5, GLUD1P3, BMS1P4, ENSG00000290737, POFUT4, ENSG00000279689, ZSWIM8, ADK, AP3M1, SAMD8, ENSG00000272692, AC010997.5, PPIF, SFTPA2, ENSG00000235924, GHITM,
CCSER2, BMPR1A, AC067750.1, ATAD1, CFL1P1, STAMBPL1, IFIT2, LOC124902477, TNKS2, TNKS2-DT, BTAF1, CPEB3, MARCHF5, IDE, FFAR4, FRA10AC1, SLC35G1, NOC3L, PAWRP1, ALDH18A1, TCTN3, TM9SF3, PIK3AP1, ARHGAP19, ARHGAP19-SLIT1,
FRAT2, ENSG00000225850, RRP12, AL355490.2, R3HCC1L, PYROXD2, ENTPD7, AL133353.1, CHUK, ENSG00000227492, CWF19L1, MRPL43, TWNK, LZTS2, ENSG00000288844, NPM3, ARMH3, HPS6, LDB1, NFKB2, INA, PDCD11, ATP5MK, DUSP5, HABP2,
TDRD1, EIF3A, ENSG00000289126, SFXN4, RGS10, SEC23IP, FAM53B, EDRF1, EDRF1-DT, AL158835.2, DOCK1, INSYN2A, TCERG1L, STK32C, PWWP2B, TUBGCP2, ZNF511, ZNF511-PRAP1, SIRT3, PSMD13, PKP3, SIGIRR, RNH1, HRAS, DEAF1,
TMEM80, AP006621.4, PIDD1, RPLP2, CRACR2B, POLR2L, TSPAN4, CHID1, TOLLIP, ZNF195, RHOG, STIM1, STIM1-AS1, AC090587.2, MIR4687, ARFIP2, TIMM10B, ENSG00000283977, RRP8, ILK, AC091564.2, TAF10, RIC3, RIC3-DT, TMEM9B,
ENSG00000254860, TMEM41B, IPO7, ZNF143, ZNF143-AS1, WEE1, ENSG00000289518, AMPD3, CTR9, ZBED5, ZBED5-AS1, PARVA, BTBD10, AC021269.3, PSMA1, ENSG00000256206, SERGEF, SAAL1, ENSG00000255254, UEVLD, SPTY2D1, ENSG00000254966, NAV2-AS3, FANCF, LGR4,
LGR4-AS1, KIF18A, METTL15, FSHB, DNAJC24, DCDC1, PAX6, ENSG00000281880, PRRG4, CAPRIN1, LOC101929918, NAT10, PDHX, APIP, RAG1, TRAF6, ENSG00000280331, API5, HSD17B12, ACCS, PEX16, ATG13, HARBI1, NR1H3, ACP2,
PSMC3, CELF1, FOLH1, AP002893.1, CLP1, ZDHHC5, SELENOH, ENSG00000254732, GLYATL1, AP001652.1, PRPF19, ENSG00000257052, VPS37C, TKFC, DDB1, TMEM216, SAXO4, DAGLA, TMEM258, FEN1, MIR611, FADS2, FADS1, ENSG00000254454, ROM1,
EML3, B3GAT3, LBHD1, UQCC3, UBXN1, TTC9C, HNRNPUL2, HNRNPUL2-BSCL2, TMEM179B, AP001160.3, TMEM223, MIR6514, WDR74, RNU2-2, CHRM1-AS1, PLAAT5, BAD, GPR137, NRXN2, MEN1, ARL2, ARL2-SNX15, VPS51, DPF2, SLC25A45,
ENSG00000289259, KAT5, OVOL1-AS1, MUS81, KLC2, LOC124902694, B4GAT1, B4GAT1-DT, SLC29A2, RHOD, CORO1B, PITPNM1, FAM86C2P, ENSG00000254610, ENSG00000290995, CHKA, ENSG00000255236, LRP5, GAL, NADSYN1, RNF121, XNDC1N, XNDC1N-ZNF705EP-ALG1L9P, NUMA1, LRRC51,
LRTOMT, LAMTOR1, ANAPC15, LOC105369376, ARAP1, FCHSD2, ARHGEF17, FAM168A, SPCS2, XRRA1, RPS3, SNORD15A, SERPINH1, ENSG00000255326, MOGAT2, MYO7A, ALG8, KCTD21-AS1, PCF11, ANKRD42, ANKRD42-DT, CCDC83, ENSG00000279742, EED, ENSG00000288809,
FZD4, FZD4-DT, CHORDC1, ENSG00000280367, SMCO4, MED17, PANX1, CWC15, KDM4D, SRSF8, ENDOD1, ENSG00000245552, FAM76B, CEP57, MTMR2, ARHGAP42, ARHGAP42-AS1, BIRC2, ENSG00000288833, WTAPP1, SLC35F2, RAB39A, NPAT, ATM, ARHGAP20,
AP003973.2, CFAP68, FDXACB1, ENSG00000258529, TIMM8B, SDHD, ENSG00000255292, TTC12, TTC12-DT, RBM7, C11orf71, ENSG00000255663, BUD13, BUD13-DT, ZPR1, SIDT2, PCSK7, RNF214, MPZL3, ATP5MG, AP001267.1, ENSG00000285827, ENSG00000255239, DDX6, AP004609.3,
RPS25, TRAPPC4, ENSG00000283704, HYOU1, VPS11, LOC124902769, LOC107984399, TLCD5, TRPC6P5, SC5D, UBASH3B, JHY, HSPA8, AP000926.2, ZNF202, ENSG00000290080, FYRD1, ROBO3, SLC37A2, STT3A, ENSG00000149557, HYLS1, RNU4-86P, TIRAP, PRDM10,
PRDM10-DT, ST14, SNX19, NTM, IGSF9B, AP003062.2, ENSG00000246627, FKBP4, ITFG2-AS1, FOXM1, RHNO1, PARP11, TAPBPL, CD27-AS1, NOP2, ING4, AC125494.1, MLF2, PTMS, TPI1, LRRC23, ENSG00000111671, RPL13P5, ATN1, NECAP1,
ENSG00000279865, FAM66C, RIMKLB, PHC1, AC006581.2, M6PR, STYK1, DDX47, GPRC5D-AS1, HEBP1, HTR7P1, AC023790.2, ATF7IP, ENSG00000244573, ENSG00000290040, AEBP2, PYROXD1, RECQL, GOLT1B, AC022509.3, ITPR2, TM7SF3, AC009511.2, IPO8, AC012673.1,
DDX11, DDX11-AS1, SINHCAF, AMN1, AMN1-AS1, BICD1, BICD1-AS1, PKP2, PPHLN1, ZCRB1, ENSG00000273015, ENSG00000289229, SCAF11, ENSG00000289046, SLC38A4-AS1, LOC124902923, AMIGO2, RAPGEF3, SLC48A1, HDAC7, CACNB3, DDX23, TUBA1B, ENSG00000258017, MCRS1,
BCDIN3D, SMARCD1, LIMA1, DIP2B, ATF1, TFCP2, AC068987.2, TMDD1, EIF4B, PFDN5, ENSG00000288663, AAAS, SP1, ATP5MC2, SMUG1, PYM1, RAB5B, IKZF4, RPS26, AC034102.3, MYL6B, RNF41, NABP2, CS, ENSG00000257303,
TIMELESS, NACA, NAB2, STAT6, DDIT3, LOC128125814, TSPAN31, CYP27B1, METTL1, EEF1AKMT3, ENSG00000257921, GIHCG, MON2, LLPH, LLPH-DT, CAND1, RAP1B, ENSG00000289173, CPSF6, CNOT2, PRANCR, ZFC3H1, THAP2, TBC1D15, BBS10,
CSRP2, NAV3, DUSP6, CRADD, PLXNC1, NDUFA12, NR2C1, METAP2, ELK3, CDK17, NEDD1, TMPO, TMPO-AS1, APAF1, IKBIP, ANKS1B, AC078916.1, BLTP3B, BLTP3B-DT, NUP37, PARPBP, AC025265.2, TDG, UQCC6, ENSG00000288744,
ALDH1L2, WASHC4, NUAK1, POLR3B, RIC8B, ENSG00000257545, PWP1, SART3, CORO1C, FAM222A, GIT2, C12orf76, ATP2A2, ENSG00000289311, PPP1CC, SH2B3, ATXN2, ATXN2-AS, BRAP, ACAD10, DDX54, RITA1, RBM19, TBX3, HRK,
FBXO21, KSR2, WSB2, VSIG10, TMEM233, RPL35AP30, COX6A1, ENSG00000111780, RNF10, LOC128071547, POP5, MLEC, P2RX7, ORAI1, RHOF, AC084018.1, CFAP251, LINC02985, B3GNT4, HIP1R, OGFOD2, ABCB9, ENSG00000256028, ARL6IP4, SNRNP35,
TMED2, ENSG00000247373, ATP6V0A2, AC068790.4, AC068790.7, AACS, TMEM132B, AC135388.1, PUS1, ENSG00000255992, FBRSL1, ZNF26, PSPC1, CRYL1, LATS2, SAP18, LOC124900339, MICU2, FGF9, ENSG00000289860, SACS, MIPEP, PCOTH, SPATA13, PARP4,
WASF3, RPL21, ENSG00000234772, ENSG00000275294, GTF3A, LINC00543, FLT3, UBL3, ENSG00000225039, USPL1, HMGB1, HSPH1, STARD13, ALG5, EXOSC8, FREM2, PROSER1, NHLRC3, SUGT1P3, MTRF1, NAA16, DGKH, AKAP11, ENOX1, AL162713.1,
AL162713.2, AL512506.1, SERP2, ZC3H13, CPB2-AS1, LCP1, SUCLA2, NUDT15, RB1, RB1-DT, ENSG00000235957, EBPL, KPNA3, AL136301.1, SPRYD7, TRIM13, MIR3613, RNASEH2B, ENSG00000233672, ENSG00000285160, CKAP2, CKAP2-DT, SUGT1, SUGT1-DT, DIAPH3,
UCHL3, ENSG00000261553, KCTD12, TGDS, SOX21, SOX21-AS1, CLDN10, UGGT2, IPO5, TMTC4, ENSG00000289594, TEX30, ERCC5, PCID2, CUL4A, LAMP1, PNP, ANG, RNASE4, ENSG00000259171, TOX4, RAB2B, OXA1L, OXA1L-DT, LRP10,
BCL2L2, BCL2L2-PABPN1, NGDN, DHRS4-AS1, DCAF11, NRL, GMPR2, NEDD8, NEDD8-MDP1, TINF2, ENSG00000289979, COCH, AP4S1, STRN3, HECTD1, NPAS3, ENSG00000289111, EAPP, SNX6, SRP54, ENSG00000258704, PPP2R3C, PRORP, ENSG00000258790, NFKBIA,
RNU6-1277P, TRAPPC6B, PNN, PNN-AS1, FBXO33, LOC105370460, KLHL28, TOGARAM1, FKBP3, FANCM, MIS18BP1, RPL36AL, MGAT2, KLHDC1, NEMF, ARF6, ENSG00000214900, VCPKMT, SOS2, NIN, AL133485.3, RTRAF, DDHD1, DDHD1-DT, SOCS4,
WDHD1, KTN1, KTN1-AS1, TMEM260, ARMH4, ARID4A, PSMA3-AS1, TIMM9, KIAA0586, TRMT5, SLC38A6, PRKCH, PPP2R5E, ENSG00000261242, WDR89, LOC105370532, ESR2, AL161756.1, MTHFD1, ENSG00000234911, CHURC1-FNTB, CHURC1, FUT8, ENSG00000276116, PLEKHH1,
ZFYVE26, ZFP36L1, ENSG00000289626, EXD2, GALNT16, AL359317.1, SLC39A9, ERH, PLEKHD1, AL157996.2, SRSF5, MED6, MAP3K9, MAP3K9-DT, PCNX1, AC004825.2, MIDEAS, ABCD4, YLPM1, DLST, ACYP1, ZC2HC1C, NEK9, AL049780.2, IRF2BPL,
AC007686.3, LINC02288, SPTLC2, ADCK1, NRXN3, GTF2A1, GTF2A1-AS1, GALC, PTPN21, EFCAB11, ENSG00000259053, TDP1, PSMC1, RIN3, GOLGA5, UBR7, GON7, BTBD7, UNC79, DDX24, IFI27L1, DICER1, DICER1-AS1, GLRX5, SNHG10,
AL133467.2, TUNAR, ATG2B, GSKIP, CCDC85C, AL160313.1, HHIPL1, CYP46A1, WARS1, WDR25, BEGAIN, PPP2R5C, ENSG00000259088, RPL21P12, EIF5, ENSG00000291313, BAG5, COA8, ENSG00000256500, PPP1R13B, PPP1R13B-DT, AL132712.1, TMEM179, INF2, ENSG00000279140,
CLBA1, PACS2, BRF1, NDN, UBE3A, GABRB3, NSMCE3, TRPM1, LPCAT4, LINC01852, FSIP1, LOC105370941, EIF2AK4, SRP14, SRP14-DT, ENSG00000137843, INAFM2, KNSTRN, RAD51, RAD51-AS1, VPS18, RTF1, LOC105370791, TMEM87A, GANC,
ZNF106, TMEM62, SERF2, EIF3J, EIF3J-DT, SPG11, AC051619.6, SHF, AC051619.8, BLOC1S6, ENSG00000260170, SQOR, SHC4, EID1, DTWD1, FAM227B, SPPL2A, SCG3, MYO5C, RSL24D1, ENSG00000261265, POLR2M, BNIP2, ENSG00000259238, ICE2,
RORA-AS1, RORA, RPS27L, APH1B, HERC1, SNX1, PDCD7, CLPX, DIS3L, DIS3L-AS1, TIPIN, MAP2K1, SNAPC5, MIR4512, SKOR1, EWSAT1, KIF23, KIF23-AS1, ENSG00000245750, THAP10, LRRC49, THSD4, CT62, ENSG00000260173, PKM,
BBS4, HIGD2B, NEO1, LOXL1-AS1, CSK, RPP25, PRMT2IP, AC105137.2, SNX33, SCAPER, TBC1D2B, SH2D7, DNAJA4, DNAJA4-DT, PSMA4, RASGRF1-AS1, MTHFS, AC015871.7, ZFAND6, ABHD17C, SNHG21, AC105339.6, WHAMM, RAMAC, C15orf40,
ENSG00000260608, ENSG00000288850, HDGFL3, BNC1, ENSG00000259404, ENSG00000259609, ENSG00000291062, UBE2Q2P1, LINC00933, AEN, POLG, POLG-DT, POLGARF, ARPIN, ARPIN-AP3S2, RN7SL346P, SEMA4B, NGRN, ENSG00000275674, CRTC3, VPS33B, VPS33B-DT, AC068831.6, ENSG00000284946, SLCO3A1,
ST8SIA2, ENSG00000258741, NR2F2, IGF1R, ENSG00000259424, LUNAR1, SYNM, ENSG00000259475, ALDH1A3, SNRPA1, SNRPA1-DT, FAM234A, PGAP6, RPL23AP5, RAB40C, METTL26, WDR90, ENSG00000228201, STUB1, STUB1-DT, CIAO3, UBE2I, AC120498.9, MRPS34, EME2,
ZNF598, TRAF7, SNORD60, SNHG19, ENSG00000281010, ENSG00000215154, LOC652276, PRSS27, SRRM2, SRRM2-AS1, LOC124903629, ZNF205, ZNF263, TIGD7, ZNF75A, ZNF174, ZSCAN32, LOC105371062, ENSG00000288935, HMOX2, NMRAL1, UBALD1, RBFOX1, NUBP1, ENSG00000289073,
RSL1D1, ENSG00000263307, GSPT1, SHISA9, PARN, PDXDC1, KNOP1, IQCK, REXO5, ERI2, LYRM1, DCUN1D3, METTL9, RRN3P1, MOSMO, AC092119.3, EEF2K, POLR3E, COG7, LOC124903667, UBFD1, EARS2, NDUFAB1, PALB2, DCTN5,
TNRC6A, XPO6, CLN3, ENSG00000261832, TUFM, SPNS1, ENSG00000261067, MAZ, AC009133.4, CDIPT, CDIPTOSP, AC120114.2, ALDOA, AC093512.1, YPEL3, YPEL3-DT, CD2BP2, ENSG00000260219, ZNF48, ZNF771, DCTPP1, ZNF768, ENSG00000278922, ZNF785, AC093249.2,
FBRS, KAT8, AC135050.5, ARMC5, AC026471.1, LONP2, N4BP1, ENSG00000289119, BRD7, AC007493.2, CHD9, IRX3, AC018553.2, SLC6A2, MT1X, ENSG00000259827, NLRC5, CIAPIN1, COQ9, ADGRG1, MMP15, CFAP20, ENSG00000260927, ENSG00000260851, CIAO2B,
CES2, NOL3, FBXL9P, TMEM208, PLEKHG4, EDC4, MIR6773, SLC7A6, UTP4, CHTF8, DERPC, VPS4A, NIP7, COG8, COG4, SF3B3, VAC14, CMTR2, LOC102723786, ZNF23, ENSG00000247324, AP1G1, ATXN1L, IST1, DHX38,
TXNL4B, BCAR1, MON1B, DYNLRB2, ENSG00000259867, SDR42E1, HSBP1, CDH13-AS2, ENSG00000288849, ACSF3, RPH3AL, ENSG00000262294, VPS53, ABR, YWHAE, INPP5K, PITPNA-AS1, RPA1, SMYD4, RTN4RL1, MIR212, MIR132, ENSG00000279040, SMG6, SRR,
MNT, CTNS, SHPK, ENSG00000262304, EMC6, TAX1BP3, HASPIN, ATP2A3, MYBBP1A, SPAG7, AC004771.4, ZFP3, ZFP3-DT, ZNF594, ZNF594-DT, TXNDC17, KIAA0753, LOC122526780, RNASEK-C17orf49, BACC1, CLDN7, ENSG00000262302, GPS2, ZBTB4, ENSG00000181222,
EIF4A1, ENSG00000264772, WRAP53, AC129492.2, SNORD118, MIR4521, USP43, AC118755.2, SCO1, ADPRM, MAP2K4, RPL21P122, ELAC2, COX10, COX10-DT, TTC19, ZSWIM7, ENSG00000225442, COPS3, PEMT, AC020558.1, RAI1, GID4, ATPAF2, ALKBH5,
LLGL1, FLII, TVP23B, B9D1, MAPK7, DHRS7B, NATD1, LOC124903956, TNFAIP1, IFT20, SARM1, AC002094.4, PIGS, SUPT6H, SDF2, TRAF4, AC010761.2, GIT1, SSH2, EFCAB5, ENSG00000290928, ENSG00000264538, ADAP2, NF1, MIR4733HG,
MIR4733, RAB11FIP4, LRRC37B, ENSG00000264300, ENSG00000265574, C17orf75, AC079336.1, AC079336.4, ENSG00000279781, CCL2, TMEM132E, NLE1, AP2B1, ZNHIT3, MRM1, AATF, DUSP14, ENSG00000289110, MIR4734, AC006449.6, CISD3, PIP4K2B, CWC25, MIR4727, RPL23,
SNORA21, FBXL20, AC005288.1, MED1, MIEN1, ORMDL3, LRRC3C, AC090844.2, CCR7, SMARCE1, AC073508.3, ODAD4, RAB5C, ENSG00000267261, ENSG00000267658, GHDC, MLX, EZH1, BRCA1, NBR1, ENSG00000267002, ENSG00000267340, DHX8, HDAC5, TMUB2,
ASB16-AS1, UBTF, SLC25A39, LOC124904009, GRN, CCDC43, ENSG00000279879, KIF18B, ENSG00000267334, NMT1, DCAKD, SPATA32, ENSG00000267278, ARHGAP27, CRHR1, ITGB3, ENSG00000259753, TBX21, LRRC46, MRPL10, SP2, ENSG00000264920, CDK5RAP3, SNX11, HOXB7,
PRAC2, MIR3185, ENSG00000273750, ENSG00000277542, HOXB13, SAMD14, MRPL27, EME1, LRRC59, EPN3, SPATA20, AC005921.2, AC005920.1, AC005920.3, NME2, MBTD1, UTP18, NOG, VEZF1, ENSG00000280233, SRSF1, ENSG00000266086, ENSG00000279069, MTMR4, ENSG00000289147,
LOC124904154, RNU1-108P, RAD51C, TEX14, IGBP1C, SMG8, DHX40, VMP1, PTRH2, RNFT1, RNFT1-DT, USP32, TBX2, AC005746.2, ENSG00000267280, LINC02875, TACO1, PSMC5, FTSJ3, TEX2, LRRC37A3, AC006947.1, PSMD12, NOL11, ENSG00000237854,
LOC124904048, ENSG00000291214, ARSG, KCNJ2, KCNJ2-AS1, AC097641.2, VCF1, MTNAP1, NHERF1, ENSG00000266036, MIR3615, MRPL58, ATP5PD, KCTD2, MRPS7, GGA3, GRB2, ENSG00000265342, LLGL2, TRIM65, AC087289.2, UBALD2, AC015802.3, JMJD6, METTL23,
SEPTIN9, SEPTIN9-DT, TMC6, SYNGR2, USP36, AC100791.2, CCDC40, TBC1D16, GAA, SLC26A11, SGSH, RNF213, TEPSIN, NDUFAF8, TMEM105, MIR4740, ACTG1, ENSG00000289182, FSCN2, NPLOC4, TSPAN10, HGS, ARL16, SLC25A10, P4HB,
ANAPC11, ALYREF, PCYT2, SIRT7, ASPSCR1, RAC3, AC129510.1, CSNK1D, ENSG00000287737, AC132872.1, HEXD, OGFOD3, CYBC1, AC132938.6, METRNL, THOC1, ENSG00000263884, MYL12A, AP005329.3, MYL12B, MYL12-AS1, TGIF1, PTPRM, AP005432.1, PPP4R1,
ENSG00000263627, GNAL, CHMP1B, MPPE1, AP001269.4, ADGRA3P1, PTPN2, RNMT, MIMS1, LINC01443, MIB1, LAMA3, TTC39C, TTC39C-AS1, OSBPL1A, SS18, AC090206.1, B4GALT6, AC017100.1, TRAPPC8, AC009831.1, RNF125, ENSG00000263917, AC011815.2, ZSCAN30,
ZNF271P, AC011815.1, ZNF24, ZNF396, CELF4, LOC124904288, LOC101927879, ARK2C, ENSG00000286583, C18orf32, AC100778.3, MIR1539, CXXC1, SKA1, MEX3C, POLI, ENSG00000277324, NARS1, ATP8B1-AS1, NEDD4L, PMAIP1, AC090409.1, ZCCHC2, PHLPP1, SERPINB8,
LOC105372165, TMX3, RTTN, LOC105372180, SOCS6, NETO1, ENSG00000263958, AC009704.3, AC015819.2, MBP, ATP9B, CTDP1, CTDP1-DT, AC068473.5, HSBP1L1, MADCAM1, BSG, ENSG00000267751, SBNO2, MIDN, ENSG00000288704, FAM174C, NDUFS7, PLK5, AC027307.1,
MBD3, UQCR11, ENSG00000267059, TCF3, AC012615.1, ABHD17A, MIR6789, TIMM13, SLC39A3, ENSG00000267001, SGTA, FZR1, MATK, SIRT6, ANKRD24, RPL36, CATSPERD, LONP1, DUS3L, ZNF557, MBD3L3, XAB2, PET100, ENSG00000268400, ENSG00000283108,
ZNF266, ENSG00000287275, ZNF426, ZNF426-DT, ZNF562, ENSG00000196605, PPAN, PPAN-P2RY11, EIF3G, KANK2, CCDC159, PRKCSH, ODAD3, ELOF1, AC008543.3, ZNF823, ZNF441, ZNF69, ZNF700, ENSG00000267179, ENSG00000213297, ZNF625, ZNF136, ZNF44, ZNF563,
ZNF791, ZNF490, DHPS, ENSG00000285589, TNPO2, RAD23A, TRMT1, NACC1, STX10, AC011446.3, RFX1, AC022098.4, NDUFB7, AKAP8, AC005785.1, RAB8A, C19orf44, CALR3, TMEM38A, SMIM7, ENSG00000268790, MYO9B, HAUS8, OCEL1, DDA1,
MVB12A, AC010319.3, RPL18A, LSM4, KXD1, UBA52, REX1BD, SUGP2, ARMC6, ENSG00000064489, RFXANK, ENSG00000213999, BORCS8, SUGP1, MAU2, ZNF506, ENSG00000267581, ZNF93, ZNF682, ZNF708, ZNF254, AC092279.1, LINC00662, LINC02987, UQCRFS1,
UQCRFS1-DT, URI1, ZNF536, AC005597.1, TSHZ3, ENSG00000267662, ZNF507, RGS9BP, ENSG00000289378, GARRE1, GPI, ZNF599, GRAMD1A, ENSG00000269303, LSR, TMEM147, TMEM147-AS1, RBM42, NFKBID, SDHAF1, LINC00665, ZFP82, ZNF529, ZNF529-AS1, ZNF382
